Organism: Homo sapiens
Source: Harmonizome dataset DisGeNET Gene-Disease Associations
Set type: disease
Association: gene-disease associations curated from genetic association studies
Measurement: genetic association by data aggregation from genome-wide association and other genetic association studies

Genes (69):
RIPK3, KLRG1, FAS, COL5A1, TNFRSF1A, FASN, COL5A2, CASP9, IL17F, PCNA, PPIG, BCL2L11, STAT5B, TNF, BCL2, FOXP3, ISG20, XIAP, TAP1, B3GAT1, LRBA, IL2RA, EOMES, FASLG, HNF1A,
MMRN1, PRF1, NRAS, SPP1, TCF7, FADD, IL10, SH2D1A, AIRE, HMMR, FN1, CETN2, ADA2, IL17A, TLR4, HLA-A, CD48, LYPLA1, UNC13D, TNFAIP3, MTOR, RIPK1, MS4A1, CD27, ABCD1,
TNFRSF13C, CASP8, KRT20, CASP10, RASGRP1, COL1A1, PIK3CD, PRKCD, SLC6A3, CTLA4, IFNG, APCS, TIMP1, STAT3, KRAS, LSM2, SMUG1, CD28, COL4A2

Gene list: Autoimmune Lymphoproliferative Syndrome
A hypersensitivity reaction type IV disease that is an inherited disorder in which the body cannot properly regulate the number of immune system cells (lymphocytes). It is characterized by the production of an abnormally large number of lymphocytes. Accumulation of excess lymphocytes results in enlargement of the lymph nodes, the liver, and the spleen. (Human Disease Ontology, DOID_6688)
Link: https://www.disgenet.org/browser/0/1/0/C1328840
